# IL17RC

Organism: Homo sapiens
Source: Enrichr library BioPlex 2017
Set type: proteins that physically interact with the named protein or belong to its complex
Resource: http://bioplex.hms.harvard.edu/

Genes (45):
- PDE3B (phosphodiesterase 3B)
- ABHD3 (abhydrolase domain containing 3, phospholipase)
- TYW1 (tRNA-yW synthesizing protein 1 homolog)
- ATP2A3 (ATPase sarcoplasmic/endoplasmic reticulum Ca2+ transporting 3)
- C2CD2L (C2CD2 like)
- ALG9 (ALG9 alpha-1,2-mannosyltransferase)
- PDZD8 (PDZ domain containing 8)
- BAG6 (BAG cochaperone 6)
- SLC12A4 (solute carrier family 12 member 4)
- AMZ2 (archaelysin family metallopeptidase 2)
- ABCA3 (ATP binding cassette subfamily A member 3)
- HERC3 (HECT and RLD domain containing E3 ubiquitin protein ligase 3)
- ARL8B (ARF like GTPase 8B)
- DHRS3 (dehydrogenase/reductase 3)
- DIPK1A (divergent protein kinase domain 1A)
- EPHB4 (EPH receptor B4)
- ENPP4 (ectonucleotide pyrophosphatase/phosphodiesterase 4)
- SREBF2 (sterol regulatory element binding transcription factor 2)
- ADCY3 (adenylate cyclase 3)
- NPC1 (NPC intracellular cholesterol transporter 1)
- ECEL1 (endothelin converting enzyme like 1)
- MR1 (major histocompatibility complex, class I-related)
- GET4 (guided entry of tail-anchored proteins factor 4)
- HSPA8 (heat shock protein family A (Hsp70) member 8)
- LARGE2 (LARGE xylosyl- and glucuronyltransferase 2)
- KCNJ11 (potassium inwardly rectifying channel subfamily J member 11)
- FADS1 (fatty acid desaturase 1)
- KCNT2 (potassium sodium-activated channel subfamily T member 2)
- MANEAL (mannosidase endo-alpha like)
- ADCK2 (aarF domain containing kinase 2)
- PLXNB2 (plexin B2)
- PIGQ (phosphatidylinositol glycan anchor biosynthesis class Q)
- EPHA7 (EPH receptor A7)
- TMEM39A (transmembrane protein 39A)
- MBTPS2 (membrane bound transcription factor peptidase, site 2)
- ITGA7 (integrin subunit alpha 7)
- ACVR2B (activin A receptor type 2B)
- TMBIM6 (transmembrane BAX inhibitor motif containing 6)
- TAB2 (TGF-beta activated kinase 1 (MAP3K7) binding protein 2)
- MAN2A2 (mannosidase alpha class 2A member 2)
- DISP1 (dispatched RND transporter family member 1)
- LRP12 (LDL receptor related protein 12)
- LTAP1 (lipid transport auxiliary protein 1)
- MAP3K7 (mitogen-activated protein kinase kinase kinase 7)
- GMCL1 (germ cell-less 1, spermatogenesis associated)
